Organism: Xenopus tropicalis
Source: Gene Ontology annotations
Aspect: biological process
Evidence codes: ISS sequence or structural similarity

Genes annotated directly (1):
- foxb1 (forkhead box B1): acts upstream of or within, ISS

GO term: inferior colliculus development
The process whose specific outcome is the progression of the inferior colliculus over time, from its formation to the mature structure. The inferior colliculus (IC) (Latin, lower hill) is the principal midbrain nucleus of the auditory pathway and receives input from several more peripheral brainstem nuclei in the auditory pathway, as well as inputs from the auditory cortex. The inferior colliculus has three subdivisions: the central nucleus (CIC), a dorsal cortex (DCIC) by which it is surrounded, and an external cortex (ICX) which is located laterally.
Identifier: GO:0061379
Parent terms: is a animal gross anatomical part developmental process; part of corpora quadrigemina development
